Set: Reduction of cytosolic Ca++ levels
Species: Homo sapiens
Database: Harmonizome dataset Reactome Pathways 2014
Link: http://www.reactome.org/PathwayBrowser/#/R-HSA-418359
Set type: pathway

Genes (10):
ATP2A2, ATP2B4, ATP2B1, SLC8A3, SLC8A1, ATP2B3, SLC8A2, ATP2B2, ATP2A1, ATP2A3
